diclofenac
Homo sapiens, DSigDB

Evidence: approved drug, ChEMBL activity

Targets (5):
- CYP1A2 (cytochrome P450 family 1 subfamily A member 2)
- CYP2C19 (cytochrome P450 family 2 subfamily C member 19)
- CYP2C9 (cytochrome P450 family 2 subfamily C member 9)
- CYP3A4 (cytochrome P450 family 3 subfamily A member 4)
- CYP2D6 (cytochrome P450 family 2 subfamily D member 6 (gene/pseudogene))
